# histone acetyltransferase activity

Organism: Candida parapsilosis CDC317
Source: Gene Ontology annotations
Aspect: molecular function
Evidence codes: IEA electronic annotation

Catalysis of the reaction: L-lysyl-[histone] + acetyl-CoA = N6-acetyl-L-lysyl-[histone] + CoA + H+.

Genes annotated directly (1):
- RTT109 (H3 histone acetyltransferase): enables, IEA

Further genes annotated to more specific terms (4):
- CPAR2_301830 (GNAT family N-acetyltransferase)
- ESA1 (NuA4 histone acetyltransferase complex catalytic subunit)
- GCN5 (histone acetyltransferase)
- HAT1 (histone acetyltransferase catalytic subunit)

Identifier: GO:0004402
Synonyms: histone acetylase activity; histone lysine acetyltransferase activity
Parent terms: is a protein-lysine-acetyltransferase activity; is a histone modifying activity
Child terms with annotated genes: histone H3 acetyltransferase activity (2); histone H4 acetyltransferase activity (2); histone H2A acetyltransferase activity (1)
